Organism: Candida tropicalis MYA-3404
Source: Gene Ontology annotations
Aspect: molecular function
Evidence codes: IEA electronic annotation

Genes annotated directly (2):
- BET4 (Rab geranylgeranyltransferase): enables, IEA
- RAM2 (bifunctional protein farnesyltransferase/protein geranylgeranyltransferase): enables, IEA

Further genes annotated to more specific terms (2):
BET2 CDC43

GO term: protein prenyltransferase activity
Catalysis of the covalent addition of an isoprenoid group such as a farnesyl or geranylgeranyl group via thioether linkages to a cysteine residue in a protein.
Identifier: GO:0008318
Parent terms: is a prenyltransferase activity; is a catalytic activity, acting on a protein
Child terms with annotated genes: protein geranylgeranyltransferase activity (3)
